ERG 20887958 CHIPSEQ HPC7 MOUSE
Mus musculus (genes given as human orthologs), ChEA3, literature ChIP-seq library

Content: genes bound by the factor in one published ChIP-seq study

Putative targets (1683):
SRSF5, RNF167, PIGK, CAPN7, PHF12, CERS4, TOMM70, WDR11, CYP20A1, ASF1B, WRAP73, RAB29, PALLD, EFR3A, GATA2, INTS4, HMGXB3, MCTS1, PTGR2, ATP6V1F, KMT5C, BANP, TTLL4, SHPK, HSPB9,
ACSL5, FIP1L1, IL21R, SNORA17A, MAN2B1, ATP13A1, CWC15, S1PR4, NARF, RIPOR1, TMED9, EIF5B, TAF1D, RDH12, SURF1, RNF122, CDC7, DENND10, KYAT3, MTHFD2L, LRFN1, TTC33, HMOX1, DDX39A, VAV3,
TRIM11, EIF1B, CTDSP2, RUVBL1, LONP1, FBXW5, EPM2A, HOXD8, GTF2H5, ATF4, DCP1A, ZMYM2, GARS1, SOD1, CNTLN, ANP32B, AKIRIN2, SMG5, SUPT3H, RNU7-1, PTPN22, CDCA7, SPAG1, COPS6, D2HGDH,
EBNA1BP2, OSBPL2, CDC42EP1, CIRBP, H2BC4, RGP1, AVL9, AMZ2, MVB12A, SRRM2, PRMT3, TNPO2, DNM2, OSBP, PDIA6, NFU1, COLGALT1, SKA2, L3MBTL2, PARP11, CBR4, CCNK, B3GLCT, TMEM123, MAP2K7,
LCLAT1, CTR9, PEF1, NAGLU, TRNAU1AP, ATP5F1A, R3HDM1, RPS5, OXCT1, CEP250, PREP, EXOSC2, MIB1, GSG1, ZC3H18, H2AX, AGPAT5, NT5DC3, POLR2K, HEMK2, NIBAN2, KDELR2, RNF13, TERF2IP, LYL1,
UBAP1, ALG11, MAD2L2, MICAL1, TCERG1, AP5M1, AZI2, UNG, PCDH7, MAP3K3, B4GALT3, GON4L, OCIAD1, MED8, FUCA1, MRRF, ACAP3, ALG10B, GALT, SMC1A, EYA3, PFN1, AARS2, WWP2, TIFA,
ZSCAN21, LPGAT1, RRM1, YKT6, RPS21, HPS6, OGFR, SLC1A5, OTUD5, ITPR1, TAFAZZIN, ZCCHC7, TSR1, PDXP, H4C16, TMEM165, PATZ1, CERT1, ODC1, SHPRH, IFT140, CAMSAP2, AGBL3, MYPOP, DCAF13,
PRNP, RCN2, GLRX2, RPL37A, XIAP, LRRCC1, GOLGA3, TMEM208, ZGPAT, HDDC2, ACO1, CSNK1G3, BBS5, ALKBH8, SKP1, H2AJ, GGT5, HSD3B7, MRPL23, SMYD4, GMPPA, PTAFR, RPL13, DUSP10, TSPAN5,
SREBF2, H4C6, EXOSC7, ABHD13, MIER3, RPL24, NACA, TNKS2, ZSCAN12, DNAJB1, LARS2, ODAD4, DNAJA3, ORAI3, CHEK2, SEC11C, TAMALIN, FGD2, ARID4A, UHRF2, SMYD5, WAPL, RHOH, DYNLRB1, AGPS,
ALG8, TRIM58, TMEM167A, POLR1F, TMEM63A, NUBPL, MPRIP, PARM1, DDX31, DUSP4, EMC2, ATP5F1D, FMR1, ENY2, BLOC1S6, LAP3, HCFC2, RPN2, HUWE1, PPIB, THPO, CLPP, ZSWIM1, F5, ILF3,
PPP3CA, NUFIP1, RNGTT, TRIM37, DUSP5, SRP19, ENTPD4, NUMA1, GNG5, LRRC20, GTSE1, CNNM3, TBC1D9, ATP6V1C1, ELOVL5, MDH2, EGR1, SNRNP48, CDNF, FANCL, MTG1, PTTG1IP, RTTN, STRIP2, ALMS1,
FAM107B, RPL22, PPT1, ARF6, MTFR2, GABARAP, MIR27A, CEP192, GRPEL1, PCMTD1, TAS1R3, LPIN2, KCTD7, MCEE, KLHL27, ZBTB9, RNF103, SNIP1, TSPAN4, SNORD49A, KDM5A, HPCAL1, ATF7IP, SRSF6, H3C4,
MALT1, TNNI3, PLPBP, COMMD5, EIF2AK3, UBXN2B, SORD, BLTP3A, SNRNP25, GPANK1, SHISA2, AP4S1, SUCLG1, RFC2, HCLS1, BLVRA, CTNNB1, YIPF6, H2AC4, NRDC, USPL1, SMARCAL1, CENPN, MCL1, NANS,
CYFIP1, ZC2HC1A, TUBG1, PNPLA8, SERPINI1, PSRC1, NOTCH4, ARL10, MRPL55, PTPA, ZBTB11, FCF1, RNMT, TADA1, CEBPB, H3C1, ZFYVE19, NAA20, WARS2, MRPL14, GTF2A2, ZBTB39, PBRM1, ATPSCKMT, TRAPPC6A,
ZSWIM3, TRAPPC1, HMGB2, CDK17, COX5B, IDI1, SMO, TBCA, DCP1B, AK2, EIF2AK4, EDC3, RPL35A, THNSL1, DPCD, RNF41, CD244, SCAP, NDUFC2, CCNDBP1, CD200R1, MNS1, SRI, EXOSC9, JMJD8,
H4C12, TRMT61A, PCIF1, RFK, TDP2, ASB1, GLCCI1, SERHL, AGBL5, BPGM, DENND6B, CREG1, RABEP1, FBXO21, IRAK1BP1, U2AF2, H3C6, CPOX, DDX11, F12, TBP, MYO6, MIPEP, ING3, ALDH9A1,
ETV6, FUT8, MED7, DDX49, RAB26, GPATCH3, SLAIN2, H2BC21, NFIX, CLK2, COG5, DBT, FAM120B, PIP5K1C, LIAS, BAIAP2, DCAF7, LSM10, ETFRF1, MSRB2, HIVEP1, SIK3, TM9SF4, RBMX2, ST7L,
PGGHG, ZKSCAN1, ATPAF1, SNAPC3, YME1L1, ZFAND2B, RSBN1, TAGLN2, PSMC3, MIR423, CLIC5, NUS1, CHST12, RPS16, RUMY1, RNU11, RPA2, WHAMM, RMI1, CD164, METTL2A, POLR3K, ITGA4, DHCR24, LRWD1,
FAM53C, DDOST, FAM76B, RNPS1, TNRC6A, IFIT2, NDUFA11, USP37, ERCC8, TRIM33, RPPH1, H4C2, RUFY2, PMS2, FBXO36, RNF170, DERA, TREML2, ZDHHC13, SYNRG, ITM2C, TBC1D31, NBN, CAND2, SRD5A3,
SAMD8, RBM25, DCAF8, PXN, SLC35A2, SCRN2, MTFR1, MECR, PAICS, TAPBP, ATP13A2, CCDC142, HERC5, LDLR, WSB2, TMEM9, FBXO8, CABLES1, PRPF39, CCNO, SPOP, DHRS9, CMTR2, MICALL1, ASPM,
BRCC3, ACKR4, PYROXD1, H3C3, CASP8, ZMAT2, ERCC4, ACBD5, CREBZF, KLHL24, ARPC4, CYB5R1, RTN4IP1, ATP6V0E1, IRF2BP1, ZBTB7A, NAA25, PLXNA2, G2E3, MINPP1, PTPRE, CNIH3, ARL4D, H2BC3, STRAP,
IER3IP1, GOLGA2, GMPR, DR1, FZD2, STK35, RAP2B, LAMTOR5, IL3RA, CHURC1, RFX1, STIMATE, WDR24, SPATS2, H1-1, TBCC, STK40, EEF1B2, PURB, RSPRY1, CHD4, PALS2, SERPINB2, SNX13, DCP2,
LLPH, SPIRE2, CUX1, KLC1, FADS2, H2AC25, ABHD11, TALDO1, MYBL2, ZNRF2, CBX2, POP1, VMP1, COL14A1, GSR, NEU1, BCAS2, NUDT18, CRIPT, EIF1, SERTAD2, CAPN1, KBTBD7, RCOR1, ATL1,
CFLAR, ARHGAP45, PHAX, RBM22, QTRT1, SLC43A2, MTA2, ATRIP, RPL10A, SCLY, CCDC50, CCDC125, TIGD2, TIMM8B, PLSCR4, RANBP2, SLC25A12, LLGL1, SRP9, SCAMP2, SNORA78, RBPMS2, NSUN2, PGM2L1, CHCHD7,
FGFR1, TAF1, EPM2AIP1, MAPRE1, RPS15, FAU, MGAT5, KCTD21, HERPUD1, MPC2, RPL7L1, RPLP0, IFNAR2, PIAS2, NDC1, H2AC13, DHFR, NGLY1, PTPRA, KPTN, XYLB, GANC, VPS50, FBXO22, ERCC6,
ELAC2, CDCA7L, RAMP2, CAB39L, ELL2, FOSL2, GNL1, ASXL1, PI4K2B, PFDN5, BTG1, PIGS, ABRAXAS2, GSTO1, NCOA3, EIF2B5, GPATCH4, STK16, IFNGR1, EXOSC10, MTDH, RNF145, MKS1, TYSND1, DDX59,
TM2D3, NUBP1, PRKDC, SNTB2, MSN, MYO1H, GCN1, RPS24, RNASEH2C, MTF1, AP4E1, LYPLA1, TNFSF9, DKC1, OSTM1, CCDC87, ATG4D, SMARCAD1, SNRNP35, PUM1, METTL17, GPX4, NBEAL1, POLL, TMEM43,
RPL17, PSAP, MGAT2, KLHL15, PEX19, NOLC1, NUDT8, IMMT, ACOT9, PRTN3, HSPBAP1, PLCG2, CCDC93, PCK2, RPL26, SPSB3, TMEM62, SPAG4, LMBRD1, PAQR7, TTC7A, ERP29, BFAR, CCNJL, ICMT,
PCM1, TUT1, CHSY1, STK10, H1-3, AURKB, ACBD3, PAIP1, ADGRE4P, SRPRA, TSPYL4, PIM2, DLX1, KRIT1, DENND2B, PLIN1, NKAP, PITRM1, H2AC12, KLHL36, SMC6, RAB3IL1, MON1B, UBQLN4, POLR2J,
SIT1, NPAT, ULK3, KHNYN, PLEKHH1, ASPSCR1, STRADB, TPM4, PRPF8, SLU7, ENOPH1, SUGP1, TMEM60, RNF19B, SFXN2, ARID5A, CSTB, MED9, RNASEH2B, TUFM, CDC42BPG, TTC39C, LAPTM4B, RTN4, H2AC15,
VPS8, POFUT4, PET117, IRF9, LIPT2, RNF34, MUCL3, NANOS1, ATP10D, USE1, BAG6, SNORA16A, OGDH, DOK2, PHF20, NRAS, TM2D2, CCDC159, TMBIM6, CCDC12, SNRPA1, TESMIN, PNP, KPNA1, DLST,
MBLAC1, MOB1B, PPP1R15B, MYL4, MRE11, BTNL2, SCARNA2, MTRF1L, RCOR2, RIOX2, PARP4, ATG3, NARS2, FASTKD4, MRPL57, TOP1, CETN3, INVS, MRPL36, CELA1, CNEP1R1, ITPRID2, COX11, JTB, MSL1,
SCML4, NUP155, NCBP1, TRUB1, PLSCR1, HNRNPL, OCEL1, SSBP2, GDPD5, ATG5, LEPROT, IL17RA, ADCY6, SAXO6, ANP32E, RNF135, SHC1, TBC1D1, EML3, PAOX, ALG1, TWF2, PANK4, CLSPN, TGIF2,
ABCC1, NAP1L4, FAR1, PRMT9, NDFIP2, ASCC1, ATXN7, H4C3, CBX1, RPL14, DTD1, FAF1, HIF1A, FRAT1, NOM1, DNAAF10, KAT2B, FADS1, GPR107, EXOSC6, ACTR5, USP16, DCAF11, RPL10, LRR1,
FHIP2A, MED28, SUFU, SMC2, AKAP9, PRDX1, CBLC, ALG14, SMARCC2, SEH1L, CCND3, CHCHD1, CHAF1B, ABHD5, DNAJC8, MRPS5, LARP4, NIBAN1, CYTH4, LIMD2, ERCC5, ABI2, PSMD9, PDSS1, LPAR6,
SETD6, CDK8, COPS7B, CDS2, TBC1D9B, CSTF2T, TACC3, IDH3A, THTPA, MAFF, MTX2, TARS3, RAMAC, TTL, UCP2, SLC9D1, BCL7A, FBXL8, LY96, TMCO1, TRAIP, PKD1, PCBD2, GABBR1, TRIM28,
CDKN1A, TRMT1, NR2C2AP, DENND6A, TTC21A, NGRN, ALG5, SH2D5, SLC25A24, ARPP19, ETNK1, CASP7, HPRT1, H2BC13, PNPLA2, RIC8B, CD84, CHRAC1, SCMH1, CNNM4, SF1, RALY, TMEM154, PATL1, H2BC15,
NOL12, PGLS, SLC25A40, NR2C2, DCAF17, ATG2A, MSL2, DNAJC10, HMGCL, SUCLA2, TRIAP1, STAT6, SUN1, PKMYT1, PTP4A2, MPND, METTL8, HIC1, SOD2, WDR48, RAPGEF3, TIPIN, SIX5, IFT122, SGF29,
TXNRD1, LRRFIP1, MARCKSL1, EPC2, SMPD1, YWHAE, FIS1, GRM4, IPO5, RETREG2, TACO1, ELMO3, MCTP1, CCNG2, ITGAD, PEPD, NRM, RDX, MANBAL, MRPL4, RAB8A, DNAJC5, TPRN, KTI12, YOD1,
MIR718, ATMIN, DNASE1L1, COPS4, CERCAM, MRPL28, MAPK9, COPS8, ARL6IP4, ECI1, POGZ, CPEB2, SP140, DNMT3A, GNPAT, CASD1, GALNT1, ICAM4, KBTBD8, KDM5C, RMDN1, IL18RAP, CIC, RPN1, SNX2,
TTK, PSTPIP1, BCAT2, ELOVL6, TRMU, TCAM1P, TMEM106B, CNIH4, IL10RB, AEN, VIPR2, ARHGEF2, VPS37C, PRKAB2, TNK1, TXNDC15, ZMIZ1, IFT52, AMMECR1L, TGFBR1, OSGEPL1, FAM174A, ENDOG, ESRRG, ATP6V1G1,
GTF2B, XRCC6, RRS1, P4HA1, RAB27A, LRRC56, EIF4G1, CCL2, MCTS2, INPP5D, PPP1CB, AAGAB, SNX24, SDHB, RDH5, IL6, TOX4, BCLAF1, HTT, CIAO3, ACADSB, MYL12B, UBE2F, CCNT2, BICD2,
TBX3, BBC3, GLUL, RC3H1, EXOG, RFC4, ERO1B, SF3A1, CSNK2A1, OXA1L, ARL8A, IREB2, SEMA7A, RIF1, ANKRD27, STX1B, CD34, CD151, RNU12, TCHP, NRP2, SCAMP3, CRYZ, STARD3, ZNF18,
RAB4A, CCNC, TRIM7, GOLPH3, RNF215, MTG2, NR2C1, BUB3, BSDC1, H2BC9, SEC62, GEM, SLC5A3, USP4, LRRC24, SHANK1, PPIL6, YTHDF3, BLMH, HEXA, VAPB, PANK2, LRP11, ITGB3, HMG20A,
PPP6R2, RASA4, TMEM143, SIKE1, ARFGAP2, SARAF, IDH3B, FGFR1OP2, KIF21B, SAMM50, PMVK, TMEM14A, BBS12, DYNLT2B, FAM181B, NUDT5, DPM2, MRPS15, PTER, EEF2, STX16, SOAT2, BSG, SLC45A3, NIPSNAP2,
PPP1R7, CLYBL, YEATS2, PMPCB, HNRNPH1, POC1A, H2BP2, PELI1, VARS1, NDUFAF3, XBP1, PUS10, HBP1, MELK, TRIM16, GIMAP1, PIGT, BMPR2, USP33, ASB3, RPL5, ARNT, UQCRC1, GABARAPL2, MUL1,
DRC8, AGPAT4, MPC1, H3C11, ODF2L, IGFBP4, CTU1, LIN9, RPS23, BACH1, ALDH4A1, UBE2K, NHLRC2, MAPK14, MFN1, PTGS1, TANK, RNF40, POLR1B, INF2, NIPSNAP3B, VPS36, HSPA5, SV2A, TRAF3IP2,
DPM3, NOCT, ZRSR2P1, SLC30A6, RMRP, PSTK, STAT2, SLC35A4, ISL2, FBXO48, SESN3, SFXN1, TAP2, DPH7, SNX30, PDCD11, AFMID, NAPSA, PDP2, CHCHD5, DENND2D, RHBDD2, CUL7, MTFMT, RPL21,
MCM5, SNX4, ABCG1, PNKP, ALOX5AP, CHKA, NUDT16L1, OGFOD2, AGPAT1, COA4, RNF114, XTBD1, PRR7, VPS33B, ARPC5, NAMPT, ASCC3, MYC, TMEM42, MGA, CLASP1, RNASEH1, SNRK, SMG6, TLCD1,
RPUSD2, ATG4C, WDR41, CMPK2, RNF150, SH3BP1, BAMBI, TMEM87B, XRCC5, USP48, MED13L, ZDHHC2, NHERF1, TRIM25, LIPT1, H2BC8, HM13, PSMB2, ENTPD7, PF4, WDR36, MTPAP, FASTKD2, CEP55, SERF1A,
H4C8, VHL, IRF1, ANO8, SERTAD1, SCARNA17, PGM1, GRN, MIER1, H4C14, HHEX, DBR1, ACVR2A, PDK1, LRRC8B, ZFAND4, PTGES3, EXOSC4, GLE1, TPT1, TSPOAP1, UBP1, TIMM10B, RAB35, CLPX,
PPP1R10, UBFD1, IL6ST, GALNT4, COASY, MCOLN1, SLC35B4, NDUFA7, ZCCHC14, ANXA11, RAB22A, CHMP1B, CCDC97, NT5M, FAM43A, VCL, ENSA, SEC61B, FUS, PSMG4, GPD2, PSMA2, TLCD3A, ITPR3, EIF4ENIF1,
VPS16, TMEM185B, H1-0, ZBTB44, CASP9, NCAPH2, LRRK2, YWHAH, UBASH3A, GALNT2, MORC3, SEC23B, PRMT1, CFL1, NFRKB, NRAP, CS, GDI1, DTWD1, MTMR2, GRK5, ABHD1, PRPS1, CENPA, EIF1AY,
ANAPC13, RABEP2, CRCP, SERPINB9, EIF4E2, SQLE, FOXK2, CBY1, EXD2, CERS6, TBC1D30, KDM1B, DMRTA2, TRIM24, BCL11A, PTPRVP, SDC1, MGAT1, BICD1, FMN2, EXOSC5, VIPR1, TNNT1, RAB33B, EPHB4,
RAD23B, POLR2C, RAB2A, PPRC1, PLPP5, PTDSS1, C1GALT1, ANKFY1, MRM3, AP4M1, GJD3, USP19, PLEKHA4, XPO1, FBXL14, TSLIG3B, USO1, ELOVL7, PLCG1, CTSB, GPAT3, PEX11B, SGSM3, RPL7A, RABIF,
VDAC2, ACTL6A, KCTD9, ZFR2, DUSP28, GCLM, TM6SF1, HIGD2A, LPO, KMT5A, NBR1, TFEB, CCDC71, ATP10A, TMX3, PPAN, FADS3, KLHL25, TTYH2, IMP3, H4C1, EEIG1, PIAS3, NEDD4, SFPQ,
PARP9, TMEM161B, LYRM2, F2RL2, BATF3, KCTD2, KLF11, ADAM10, METTL9, TERF1, RPS27L, RPP14, ATG7, PRKAA1, TOR2A, PSMA5, TMEM128, MIOS, PITPNA, VEZF1, TIA1, FHL3, PHB1, CNOT3, MCPH1,
H4C11, CCT7, RAB3GAP1, HSD17B4, DUSP2, UBB, WDR25, JMJD7, GNG11, GNG10, S100A13, DNAJB14, CCNYL1, NFX1, SUGP2, GPD1, H2AC20, RPSA, NEK1, EEF1G, TUBA8, STAT4, SPG7, BCO2, DAAM1,
TIMM22, SCAMP4, DNAJB6, ORC6, DHRS7B, GZF1, CCDC14, AP2S1, GALNT11, PRKAR1A, PUS3, KLHL42, GMPS, HEXD, SLC43A3, KLHDC1, ZFC3H1, PRTG, GNA13, CALU, SDF4, ASIC4, SRSF10, ABHD15, PHTF1,
STMN1, IFFO1, SLTM, CASP6, SLC20A2, ZFYVE27, TFDP2, EMB, ECHDC1, SWAP70, KATNA1, CNR2, HGS, CMAS, CLN8, GRIPAP1, ACSL1, TRIM26, CBFB, CCDC25, MRPL10, SCUBE1, BAP1, ZCWPW1, DESI2,
CD320, SIRPA, E2F7, FBXO25, RNF4, NDFIP1, SLC25A26, NXT2, TRAPPC5, MTHFD1, ZFR, SNAPC5, ARHGAP30, MANBA, ERCC1, SIPA1L1, SLC19A2, TMEM86A, TRPT1, MT1A, EIF3B, TXNL4A, CDK4, ADAT2, PICK1,
SET, GINS1, RPS19BP1, LAMP1, VAMP1, LEO1, GNL2, DLEC1, MTO1, GMIP, CCM2, MTA3, KIZ, NAGK, CHD7, KAT6B, CHD1, COPB2, SLC8B1, GSE1, MPG, H2BC11, FBXL4, DDA1, SKIC3,
ANK1, SLC66A2, VEGFC, IVNS1ABP, MLYCD, SETX, TES, IQCB1, SCGB1C1, MRPL44, SNORD55, TKT, NUP93, APBB1IP, GPSM3, UBE2R2, EIF1AD, TMEM160, PKNOX1, ZBTB1, TVP23B, PARP1, DOP1B, CLPB, ADCK2,
SCFD1, PHF14, CDC25B, RPL4, SMARCC1, ITGA6, DAND5, ATP6V1B2, HSPA8, S100A4, MESD, SEC23IP, DSCR8, ARL11, PI16, KIF3A, STARD7, TMEM223, TRAPPC2L, RNF138, NUCKS1, PI4K2A, IMPA2, NME7, DCTN5,
LRCH3, CCDC6, TSC1, STIM1, TBC1D20, RAE1, RASL10A, GFM2, STX18, TIMM17B, H4C4, COQ10B, TNNI2, SRSF2, PHLDA1, WDTC1, IFITM2, UBE2G2, BRPF1, SRSF4, HNRNPR, ATXN7L1, COQ8B, TRIP10, CYB5B,
RRM2, DCTD, SESN1, MRPS31, HACE1, RALGAPB, RAB38, CIAO2A, TMEM80, SDCCAG8, HEATR6, MRPL33, LUC7L, NDUFV3, MICU1, TXNRD2, DENND4C, FUCA2, DIMT1, PPP2R1B, DTX2, ZCCHC2, ITCH, GRHPR, MAP2K3,
NINJ1, KRABD3, TAB1, FAM53B, THAP6, EVA1B, PSMD3, PLXNA3, NEMP2, COLGALT2, CD4, GLIPR2, TUBGCP4, MOB3C, COMMD7, BCKDK, RDH14, LIMS1, GPAA1, HERC1, ARMCX1, ATIC, ACTR8, TAX1BP1, CTDSP1,
PTGR3, RBM45, FARP2, PEX6, E2F6, PLD4, NXF1, SLF2
